Gene class: Congenital adrenal hyperplasia
Species: Homo sapiens
Database: Human Protein Atlas

Genes (6):
CYP11B1 CYP17A1 CYP21A2 HSD3B2 POR STAR
